Cell type: Hematopoietic progenitor cell, Bone marrow
Species: Mus musculus
Database: CellMarker 2.0
Cell Ontology: CL:0002031
Papers: A single-cell resolution map of mouse hematopoietic stem and progenitor cell differentiation. Blood 2016 (PMID 27365425) | Chemical Cocktail Induces Hematopoietic Reprogramming and Expands Hematopoietic Stem/Progenitor Cells. Advanced science (Weinheim, Baden-Wurttemberg, Germany) 2020 (PMID 31921559) | Extensive Remodeling of the Immune Microenvironment in B-cell Acute Lymphoblastic Leukemia. Cancer cell 2020 (PMID 32470390) | VEGF-C protects the integrity of the bone marrow perivascular niche in mice. Blood 2020 (PMID 32842144) | A new lymphoid-primed progenitor marked by Dach1 downregulation identified with single cell multi-omics. Nature immunology 2020 (PMID 33077975) | Interferon Gamma Mediates Hematopoietic Stem Cell Activation and Niche Relocalization through BST3. Cell reports 2020 (PMID 33357430) | Mouse multipotent progenitor 5 cells are located at the interphase between hematopoietic stem and progenitor cells. Blood 2021 (PMID 33754628) | Single-cell RNA sequencing infers the role of malignant cell in drug-resistant multiple myeloma. Clinical and translational medicine 2021 (PMID 34918874)
Tissue: Bone marrow
Condition: normal

Marker genes (24):
- Cd34 (CD34 antigen): experiment (PMID 33754628, 34918874); single-cell sequencing (PMID 27365425)
- Cd48 (CD48 antigen): experiment (PMID 32842144, 33077975, 33357430, 33754628)
- cKit: experiment (PMID 33357430)
- Ctsg (cathepsin G): experiment (PMID 31921559)
- Dach1-GFP: experiment (PMID 33077975)
- Egfl7 (EGF-like domain 7): experiment (PMID 31921559)
- Flt3 (FMS-like tyrosine kinase 3): reported as CD135, Flk2; experiment (PMID 33077975, 33754628); single-cell sequencing (PMID 27365425)
- Gfi1 (growth factor independent 1 transcription repressor): experiment (PMID 31921559)
- Hlf (HLF transcription factor, PAR bZIP family): experiment (PMID 32470390)
- Hoxa3 (homeobox A3): experiment (PMID 32470390)
- Hoxa9 (homeobox A9): experiment (PMID 31921559)
- Hoxb2 (homeobox B2): experiment (PMID 32470390)
- Hoxb6 (homeobox B6): experiment (PMID 32470390)
- IL-7R: experiment (PMID 33077975)
- Kit (Kit proto-oncogene receptor tyrosine kinase): experiment (PMID 32470390)
- Klf1 (Kruppel-like transcription factor 1 (erythroid)): experiment (PMID 32470390)
- Lmo2 (LIM domain only 2): experiment (PMID 31921559)
- Ly6a (lymphocyte antigen 6 family member A): reported as Sca-1; experiment (PMID 33077975); single-cell sequencing (PMID 27365425)
- Meis1 (Meis homeobox 1): experiment (PMID 32470390)
- Mpl (Mpl proto-oncogene, thrombopoietin receptor): experiment (PMID 32470390)
- Myl10 (myosin, light chain 10, regulatory): experiment (PMID 31921559)
- Prtn3 (proteinase 3): experiment (PMID 31921559)
- Slamf1 (signaling lymphocytic activation molecule family member 1): reported as CD150; experiment (PMID 32842144, 33077975, 33357430, 33754628)
- Vwf (Von Willebrand factor): experiment (PMID 32470390)
